# Episodic Ataxia

Organism: Homo sapiens
Source: Harmonizome dataset DisGeNET Gene-Disease Associations
Set type: disease
Association: gene-disease associations curated from genetic association studies
Measurement: genetic association by data aggregation from genome-wide association and other genetic association studies

A neuromuscular disease characterized by sporadic bouts of ataxia with or without continuous muscle movement. (Human Disease Ontology, DOID_963)

Genes (56):
- ARX (aristaless related homeobox)
- ATP1A2 (ATPase Na+/K+ transporting subunit alpha 2)
- ATP1A3 (ATPase Na+/K+ transporting subunit alpha 3)
- ATXN1 (ataxin 1)
- ATXN3 (ataxin 3)
- CACNA1A (calcium voltage-gated channel subunit alpha1 A)
- CACNB4 (calcium voltage-gated channel auxiliary subunit beta 4)
- CASK (calcium/calmodulin dependent serine protein kinase)
- CASP3 (caspase 3)
- CBLL2 (Cbl proto-oncogene like 2)
- CD69 (CD69 molecule)
- CDKL5 (cyclin dependent kinase like 5)
- DARS2 (aspartyl-tRNA synthetase 2, mitochondrial)
- FGF14 (fibroblast growth factor 14)
- GABRG2 (gamma-aminobutyric acid type A receptor subunit gamma2)
- GNAO1 (G protein subunit alpha o1)
- GRK2 (G protein-coupled receptor kinase 2)
- HMGB1 (high mobility group box 1)
- KCNA1 (potassium voltage-gated channel subfamily A member 1)
- KCNA2 (potassium voltage-gated channel subfamily A member 2)
- KCNA5 (potassium voltage-gated channel subfamily A member 5)
- KCNA6 (potassium voltage-gated channel subfamily A member 6)
- KCNQ2 (potassium voltage-gated channel subfamily Q member 2)
- KCNQ3 (potassium voltage-gated channel subfamily Q member 3)
- MUL1 (mitochondrial E3 ubiquitin protein ligase 1)
- NEUROD2 (neuronal differentiation 2)
- NFIX (nuclear factor I X)
- OTC (ornithine transcarbamylase)
- PDHA1 (pyruvate dehydrogenase E1 subunit alpha 1)
- PIGP (phosphatidylinositol glycan anchor biosynthesis class P)
- PIGQ (phosphatidylinositol glycan anchor biosynthesis class Q)
- PNKD (PNKD metallo-beta-lactamase domain containing)
- PNKP (polynucleotide kinase 3'-phosphatase)
- PPP2R2B (protein phosphatase 2 regulatory subunit Bbeta)
- PRKCA (protein kinase C alpha)
- PRKCB (protein kinase C beta)
- PRKCG (protein kinase C gamma)
- PRKCSH (PRKCSH beta subunit of glucosidase II)
- PRKN (parkin RBR E3 ubiquitin protein ligase)
- PRRT2 (proline rich transmembrane protein 2)
- RNF138 (ring finger protein 138)
- SCN1A (sodium voltage-gated channel alpha subunit 1)
- SCN2A (sodium voltage-gated channel alpha subunit 2)
- SIK1 (salt inducible kinase 1)
- SLC1A3 (solute carrier family 1 member 3)
- SLC25A22 (solute carrier family 25 member 22)
- SLC2A1 (solute carrier family 2 member 1)
- SLC6A19 (solute carrier family 6 member 19)
- SSRP1 (structure specific recognition protein 1)
- STAT4 (signal transducer and activator of transcription 4)
- STXBP1 (syntaxin binding protein 1)
- TNFRSF12A (TNF receptor superfamily member 12A)
- TRIM8 (tripartite motif containing 8)
- TRPC3 (transient receptor potential cation channel subfamily C member 3)
- TWNK (twinkle mtDNA helicase)
- UBR4 (ubiquitin protein ligase E3 component n-recognin 4)

Link: https://www.disgenet.org/browser/0/1/0/C1719788
